response to butyrate
Bos taurus, Gene Ontology annotations

Any process that results in a change in state or activity of a cell or an organism (in terms of movement, secretion, enzyme production, gene expression, etc.) as a result of a butyrate stimulus.

Identifier: GO:1903544
Parent terms: is a response to fatty acid
Aspect: biological process
Evidence codes: IDA direct assay

Genes annotated directly (1):
- INS (insulin): involved in, IDA (happens during lactation) PMID:9734870
